Organism: Rattus norvegicus
Source: Gene Ontology annotations
Aspect: biological process
Evidence codes: IBA biological aspect of ancestor; ISO sequence orthology; ISS sequence or structural similarity

Genes annotated directly (2):
- Comt (catechol-O-methyltransferase): involved in, ISO
- Xbp1 (X-box binding protein 1): involved in, ISS; ISO

Genes annotated directly: involved in, IBA (18):
Prl Prl2a1 Prl2b1 Prl3b1 Prl3c1 Prl3d1l1 Prl3d4 Prl4a1 Prl5a1 Prl6a1 Prl7a3 Prl7b1 Prl7c1 Prl7d1 Prl8a4 Prl8a5 Prl8a7 Prl8a9

GO term: positive regulation of lactation
Any process that activates or increases the frequency, rate or extent of lactation.
Identifier: GO:1903489
Synonyms: up regulation of lactation; up-regulation of lactation; upregulation of lactation
Parent terms: is a positive regulation of secretion; is a positive regulation of developmental process; is a positive regulation of multicellular organismal process; is a regulation of lactation
Regulates: positively regulates lactation
